# egg coat formation

Organism: Bos taurus
Source: Gene Ontology annotations
Aspect: biological process
Evidence codes: IBA biological aspect of ancestor; IEA electronic annotation; ISS sequence or structural similarity

Construction of an egg coat, a specialized extracellular matrix that surrounds the ovum of animals. The egg coat provides structural support and can play an essential role in oogenesis, fertilization and early development.

Genes annotated directly (1):
- ZP3 (zona pellucida glycoprotein 3): involved in, IEA; ISS; IBA

Identifier: GO:0035803
Parent terms: is a cellular process involved in reproduction in multicellular organism; part of oogenesis
